# TG(18:1(11Z)/14:1(9Z)/20:3n6)

Organism: Homo sapiens
Source: Harmonizome dataset HMDB Metabolites of Enzymes
Set type: metabolite
Association: protein-metabolite associations by manual literature curation
Measurement: association by literature curation

Genes (34):
- CPT1A (carnitine palmitoyltransferase 1A)
- LIPA (lipase A, lysosomal acid type)
- PNPLA3 (patatin like domain 3, 1-acylglycerol-3-phosphate O-acyltransferase)
- LIPG (lipase G, endothelial type)
- SLC27A1 (solute carrier family 27 member 1)
- PNPLA4 (patatin like domain 4, phospholipase and triacylglycerol lipase)
- MGLL (monoglyceride lipase)
- APOC3 (apolipoprotein C3)
- APOB (apolipoprotein B)
- LPL (lipoprotein lipase)
- PNLIP (pancreatic lipase)
- APOA5 (apolipoprotein A5)
- CES1 (carboxylesterase 1)
- DGAT2 (diacylglycerol O-acyltransferase 2)
- LIPC (lipase C, hepatic type)
- APOA1 (apolipoprotein A1)
- MOGAT1 (monoacylglycerol O-acyltransferase 1)
- CPT1B (carnitine palmitoyltransferase 1B)
- APOA4 (apolipoprotein A4)
- MOGAT3 (monoacylglycerol O-acyltransferase 3)
- PNLIPRP2 (pancreatic lipase related protein 2 (gene/pseudogene))
- CETP (cholesteryl ester transfer protein)
- DGAT1 (diacylglycerol O-acyltransferase 1)
- P4HB (prolyl 4-hydroxylase subunit beta)
- CPT2 (carnitine palmitoyltransferase 2)
- LIPF (lipase F, gastric type)
- LIPE (lipase E, hormone sensitive type)
- CD36 (CD36 molecule (CD36 blood group))
- MOGAT2 (monoacylglycerol O-acyltransferase 2)
- CEL (carboxyl ester lipase)
- APOE (apolipoprotein E)
- MTTP (microsomal triglyceride transfer protein)
- PNLIPRP1 (pancreatic lipase related protein 1)
- PLB1 (phospholipase B1)

Link: http://www.hmdb.ca/metabolites/HMDB49228
